asthma, nasal polyps, and aspirin intolerance
Xenopus tropicalis, Alliance of Genome Resources disease annotations

A respiratory system disease characterized by asthma, aspirin-induced bronchoconstriction, and nasal polyps.

Identifier: DOID:0111579
Synonyms: ASA Triad
Parent terms: is a aspirin-induced respiratory disease; is a Nasal Polyps
Evidence codes: IEA electronic annotation

Associated genes (3):
- tbx21 (T-box 21): implicated via orthology, IEA based on TBX21 (Hsa)
- ptger2 (prostaglandin E receptor 2): implicated via orthology, IEA based on PTGER2 (Hsa)
- nos2 (nitric oxide synthase 2): marker via orthology, IEA based on NOS2 (Hsa)
